# PALLADIUM

Organism: Homo sapiens
Source: DSigDB
Evidence: text mining of abstracts

Genes named with it (6):
- CFB (complement factor B): PMID 24703605, 23814896, 23719485, 22382407, 24453849, 23885833
- HMGN4 (high mobility group nucleosomal binding domain 4): PMID 20349945, 22860574, 22584469, 22012544, 24243804, 24801592
- CXCR1 (C-X-C motif chemokine receptor 1): PMID 22362022, 20657402, 20697457, 22455045, 23214463, 20373306
- PAF1 (PAF1 component of Paf1/RNA polymerase II complex): PMID 24320322, 24015575, 24318263, 23764564, 24285377, 22455054
- CYLD (CYLD lysine 63 deubiquitinase): PMID 22205064, 22349890, 21371618, 21384017, 23945052, 25105151
- DNER (delta/notch like EGF repeat containing): PMID 24734682, 21456208, 23233976, 21714100, 24861954
